Disease: optic atrophy 7
Species: Homo sapiens
Database: Alliance of Genome Resources disease annotations
Description: An optic atrophy characterized by juvenile onset, severe bilateral deficiency in visual acuity, optic disc pallor, and central scotoma that has material basis in homozygous or compound heterozygous mutation in the TMEM126A gene on chromosome 11q14.1.
Identifier: DOID:0111437
Synonyms: AUTOSOMAL RECESSIVE OPTIC ATROPHY, OPA7 TYPE; OPA7; optic atrophy 7 with or without auditory neuropathy; TMEM126A-RELATED DISORDERS
Parent terms: is a autosomal recessive disease; is a Hereditary Optic Atrophies
Evidence codes: IAGP association of genotype and phenotype

Associated genes (1):
- TMEM126A (transmembrane protein 126A): implicated, IAGP
